Organism: Homo sapiens
Source: Gene Ontology annotations
Aspect: molecular function
Evidence codes: EXP inferred from experiment; IBA biological aspect of ancestor; IDA direct assay; IEA electronic annotation; ISS sequence or structural similarity; TAS traceable author statement

Genes annotated directly (3):
- OAZ1: enables, IDA PMID:17900240; EXP PMID:26443277; TAS PMID:7813017; IEA; 2 more
- OAZ2: enables, IDA PMID:17900240; EXP PMID:26443277; TAS PMID:9428668; IEA; 1 more
- OAZ3: enables, TAS PMID:10781085; IDA PMID:17900240; EXP PMID:26443277; IEA; 2 more

GO term: ornithine decarboxylase inhibitor activity
Binds to and stops, prevents or reduces the activity of ornithine decarboxylase.
Identifier: GO:0008073
Parent terms: is a enzyme inhibitor activity; is a ornithine decarboxylase regulator activity
